Organism: Mus musculus
Source: Mouse Genome Informatics, Mammalian Phenotype annotations of single-gene genotypes

Genes whose perturbation gives this phenotype (96):
- Ace (angiotensin I converting enzyme): Ace<tm1Keb>/Ace<tm1Keb> PMID:8642790; Ace<tm1Unc>/Ace<+> PMID:9039095
- Adcy10 (adenylate cyclase 10): Adcy10<tm1Lex>/Adcy10<tm1Lex>
- Adora2a (adenosine A2a receptor): Adora2a<tm1Map>/Adora2a<tm1Map> PMID:9262401
- Adora2b (adenosine A2b receptor): Adora2b<tm1.1Msit>/Adora2b<tm1.1Msit> PMID:21242513
- Adra2a (adrenergic receptor, alpha 2a): Adra2a<tm1Bkk>/Adra2a<tm1Bkk> PMID:10385696
- Arl6 (ADP-ribosylation factor-like 6): Arl6<tm2Vcs>/Arl6<tm2Vcs> PMID:22139371
- Arrb1 (arrestin, beta 1): Arrb1<tm1Jse>/Arrb1<tm1Jse> PMID:9400383
- Arsj (arylsulfatase J): Arsj<em1(IMPC)J>/Arsj<em1(IMPC)J>
- Bbs1 (Bardet-Biedl syndrome 1): Bbs1<tm1Vcs>/Bbs1<tm1Vcs> PMID:18032602
- Cacna1b (calcium channel, voltage-dependent, N type, alpha 1B subunit): Cacna1b<tm1Ksw>/Cacna1b<tm1Ksw> PMID:11296258
- Cacna1d (calcium channel, voltage-dependent, L type, alpha 1D subunit): Cacna1d<tm1Jst>/Cacna1d<tm1Jst> PMID:26831068
- Calca (calcitonin/calcitonin-related polypeptide, alpha): Calca<tm1Hku>/Calca<tm1Hku> PMID:11717154
- Calm1 (calmodulin 1): Calm1<em1Gkim>/Calm1<em1Gkim> PMID:30322141
- Cav1 (caveolin 1, caveolae protein): Cav1<em2(IMPC)Ics>/Cav1<em2(IMPC)Ics>
- Cd47 (CD47 antigen (Rh-related antigen, integrin-associated signal transducer)): Cd47<tm1Fpl>/Cd47<tm1Fpl> PMID:19284971
- Clcn2 (chloride channel, voltage-sensitive 2): Clcn2<em1Uis>/Clcn2<+> PMID:31727896
- Cmya5 (cardiomyopathy associated 5): Cmya5<em1(IMPC)J>/Cmya5<em1(IMPC)J>
- Ctif (CBP80/20-dependent translation initiation factor): Ctif<em1(IMPC)J>/Ctif<em1(IMPC)J>
- Ctsl (cathepsin L): Ctsl<tm1Cptr>/Ctsl<tm1Cptr> PMID:11972068
- Cyp19a1 (cytochrome P450, family 19, subfamily a, polypeptide 1): Cyp19a1<tm1Esi>/Cyp19a1<tm1Esi> PMID:15178650
- Drd2 (dopamine receptor D2): Drd2<tm1Low>/Drd2<tm1Low> PMID:11566895
- Egfr (epidermal growth factor receptor): Egfr<tm1Rdk>/Egfr<tm1Rdk> PMID:7630400
- Fam161a (family with sequence similarity 161, member A): Fam161a<tm1b(KOMP)Wtsi>/Fam161a<tm1b(KOMP)Wtsi>
- Fcgr3 (Fc receptor, IgG, low affinity III): Fcgr3<tm1b(EUCOMM)Hmgu>/Fcgr3<tm1b(EUCOMM)Hmgu>
- Fhod1 (formin homology 2 domain containing 1): Fhod1<em1(IMPC)J>/Fhod1<em1(IMPC)J>
- Fsd2 (fibronectin type III and SPRY domain containing 2): Fsd2<em1(IMPC)Mbp>/Fsd2<em1(IMPC)Mbp>
- Gena135: Gena135/Gena135<+>
- Gja5 (gap junction protein, alpha 5): Gja5<tm1Kwi>/Gja5<tm1Kwi> PMID:9501070
- Gnai2 (G protein subunit alpha i2): Gnai2<tm1.1Rneu>/Gnai2<tm1.1Rneu> PMID:16456099
- Gnb2 (guanine nucleotide binding protein (G protein), beta 2): Gnb2<em1(IMPC)J>/Gnb2<em1(IMPC)J>
- Golga4 (golgin A4): Golga4<em1(IMPC)Bay>/Golga4<+>
- Grem2 (gremlin 2, DAN family BMP antagonist): Grem2<tm1Akh>/Grem2<tm1Akh> PMID:27283840
- Gtpbp10 (GTP-binding protein 10 (putative)): Gtpbp10<tm1b(KOMP)Mbp>/Gtpbp10<tm1b(KOMP)Mbp>
- Hcrt (hypocretin): Hcrt<tm1Ywa>/Hcrt<tm1Ywa> PMID:12750151
- Hif1an (hypoxia-inducible factor 1, alpha subunit inhibitor): Hif1an<tm1.2Rsjo>/Hif1an<tm1.2Rsjo> PMID:20399150
- hlb459: hlb459/hlb459
- Hlb468: Hlb468/?
- Hnrnpa1 (heterogeneous nuclear ribonucleoprotein A1): Hnrnpa1<tm1.1Cyf>/Hnrnpa1<+> PMID:28077597
- Hunk (hormonally upregulated Neu-associated kinase): Hunk<tm1b(EUCOMM)Wtsi>/Hunk<tm1b(EUCOMM)Wtsi>
- Ier3 (immediate early response 3): Ier3<tm1Raku>/Ier3<tm1Raku> PMID:16166241
- Iqgap3 (IQ motif containing GTPase activating protein 3): Iqgap3<em1(IMPC)Bay>/Iqgap3<+>
- Izumo2 (IZUMO family member 2): Izumo2<em1(IMPC)Bay>/Izumo2<em1(IMPC)Bay>
- Jup (junction plakoglobin): Jup<tm1Ruiz>/Jup<tm1Ruiz> PMID:8858175
- Kcnj3 (potassium inwardly-rectifying channel, subfamily J, member 3): Kcnj3<tm1Kwn>/Kcnj3<tm1Kwn> PMID:12374786
- Kcnj5 (potassium inwardly-rectifying channel, subfamily J, member 5): Kcnj5<tm1Clph>/Kcnj5<tm1Clph> PMID:26831068
- Kin (Kin17 DNA and RNA binding protein): Kin<em1(IMPC)J>/Kin<+>
- Klhl29 (kelch-like 29): Klhl29<tm1b(EUCOMM)Hmgu>/Klhl29<tm1b(EUCOMM)Hmgu>
- Leprotl1 (leptin receptor overlapping transcript-like 1): Leprotl1<tm1b(EUCOMM)Hmgu>/Leprotl1<tm1b(EUCOMM)Hmgu>
- Lrig3 (leucine-rich repeats and immunoglobulin-like domains 3): Lrig3<tm1.1Hhed>/Lrig3<tm1.1Hhed> PMID:27009049
- Mchr1 (melanin-concentrating hormone receptor 1): Mchr1<tm1Dgam>/Mchr1<tm1Dgam> PMID:15130877
- Mgp (matrix Gla protein): Mgp<tm1Kry>/Mgp<tm1Kry> PMID:9052783
- Mmp2 (matrix metallopeptidase 2): Mmp2<em1(IMPC)Mbp>/Mmp2<em1(IMPC)Mbp>
- Mpv17 (MpV17 mitochondrial inner membrane protein): Mpv17/Mpv17 PMID:10673153
- Mrgprd (MAS-related GPR, member D): Mrgprd<tm5Mjz>/Mrgprd<tm5Mjz> PMID:30339496
- Mtg1 (mitochondrial ribosome-associated GTPase 1): Mtg1<em1(IMPC)Bay>/Mtg1<+>
- Mthfd2 (methylenetetrahydrofolate dehydrogenase (NAD+ dependent), methenyltetrahydrofolate cyclohydrolase): Mthfd2<tm1b(EUCOMM)Wtsi>/Mthfd2<+>
- Nos1 (nitric oxide synthase 1, neuronal): Nos1<tm1Plh>/Nos1<tm1Plh> PMID:11709397
- Nos3 (nitric oxide synthase 3, endothelial cell): Nos3<tm1Plh>/Nos3<tm1Plh> PMID:9201025; Nos3<tm1Unc>/Nos3<tm1Unc> PMID:15350840; Nos3<tm1Plh>/Nos3<tm1Plh> PMID:11907582
- Nppa (natriuretic peptide type A): Nppa<tm1Unc>/Nppa<tm1Unc> PMID:10484477
- Obscn (obscurin, cytoskeletal calmodulin and titin-interacting RhoGEF): Obscn<tm1.1Geno>/Obscn<tm1.1Geno> PMID:28630914
- P2ry14 (purinergic receptor P2Y, G-protein coupled, 14): P2ry14<tm1.1Shbg>/P2ry14<tm1.1Shbg> PMID:24993824
- Pdc (phosducin): Pdc<tm1Luhe>/Pdc<tm1Luhe> PMID:19959875
- Pdcd7 (programmed cell death 7): Pdcd7<em1(IMPC)Mbp>/Pdcd7<+>
- Pitx3 (paired-like homeodomain transcription factor 3): Pitx3<tm1.1(KOMP)Vlcg>/Pitx3<tm1.1(KOMP)Vlcg>
- Pnpla2 (patatin-like phospholipase domain containing 2): Pnpla2<tm1Rze>/Pnpla2<tm1Rze> PMID:21857651
- Prdm8 (PR domain containing 8): Prdm8<em1(IMPC)Wtsi>/Prdm8<em1(IMPC)Wtsi>
- Prkab1 (protein kinase, AMP-activated, beta 1 non-catalytic subunit): Prkab1<tm1b(KOMP)Wtsi>/Prkab1<tm1b(KOMP)Wtsi>
- Ptger1 (prostaglandin E receptor 1 (subtype EP1)): Ptger1<tm1Jdm>/Ptger1<tm1Jdm> PMID:11160156
- Rcn2 (reticulocalbin 2): Rcn2<tm1b(KOMP)Wtsi>/Rcn2<tm1b(KOMP)Wtsi> PMID:30943068
- Ren1 (renin 1 structural): Ren1<tm1Bjm>/Ren1<tm1Bjm> PMID:16895910
- Rgs5 (regulator of G-protein signaling 5): Rgs5<tm1Cbet>/Rgs5<tm1Cbet> PMID:18212066
- Rock1 (Rho-associated coiled-coil containing protein kinase 1): Rock1<tm1Leiw>/Rock1<tm1Leiw> PMID:16675849
- Rrad (Ras-related associated with diabetes): Rrad<tm1.1(KOMP)Vlcg>/Rrad<tm1.1(KOMP)Vlcg>
- Ryr2 (ryanodine receptor 2, cardiac): Ryr2<M1Btlr>/Ryr2<M1Btlr>
- Secisbp2l (SECIS binding protein 2-like): Secisbp2l<em1(IMPC)J>/Secisbp2l<em1(IMPC)J>
- Slc22a15 (solute carrier family 22 (organic anion/cation transporter), member 15): Slc22a15<em1(IMPC)J>/Slc22a15<em1(IMPC)J>
- Slc44a1 (solute carrier family 44, member 1): Slc44a1<tm1b(EUCOMM)Hmgu>/Slc44a1<tm1b(EUCOMM)Hmgu>
- Slc4a1 (solute carrier family 4 (anion exchanger), member 1): Slc4a1<tm1Llp>/Slc4a1<tm1Llp> PMID:17056673
- Slc4a7 (solute carrier family 4, sodium bicarbonate cotransporter, member 7): Slc4a7<Gt(40G1)Cmhd>/Slc4a7<Gt(40G1)Cmhd> PMID:21947296
- Slc6a2 (solute carrier family 6 (neurotransmitter transporter, noradrenalin), member 2): Slc6a2<tm1.1Mkh>/Slc6a2<+> PMID:23580201
- Sorbs2 (sorbin and SH3 domain containing 2): Sorbs2<tm1.1(KOMP)Mbp>/Sorbs2<tm1.1(KOMP)Mbp>
- Sox4 (SRY (sex determining region Y)-box 4): Sox4<tm1Cle>/Sox4<tm1Cle> PMID:8614465; Sox4<tm2Cle>/Sox4<tm2Cle> PMID:8614465
- Spp1 (secreted phosphoprotein 1): Spp1<tm1Blh>/Spp1<tm1Blh> PMID:12714436
- Sun1 (Sad1 and UNC84 domain containing 1): Sun1<tm1b(EUCOMM)Wtsi>/Sun1<tm1b(EUCOMM)Wtsi>
- Synm (synemin, intermediate filament protein): Synm<tm1.1(KOMP)Vlcg>/Synm<tm1.1(KOMP)Vlcg> PMID:29247678
- Synrg (synergin, gamma): Synrg<tm1b(EUCOMM)Wtsi>/Synrg<+>
- Thra (thyroid hormone receptor alpha): Thra<tm2Ven>/Thra<tm2Ven> PMID:11731613; Thra<tm2Ven>/Thra<+> PMID:11731613
- Thrb (thyroid hormone receptor beta): Thrb<tm1Olc>/Thrb<tm1Olc> PMID:11159823
- Tph1 (tryptophan hydroxylase 1): Tph1<tm1Mlt>/Tph1<tm1Mlt> PMID:14597720
- Trim23 (tripartite motif-containing 23): Trim23<em1Phua>/Trim23<em1Phua> PMID:33957127
- Ube3c (ubiquitin protein ligase E3C): Ube3c<tm1b(EUCOMM)Hmgu>/Ube3c<tm1b(EUCOMM)Hmgu>
- Ubr7 (ubiquitin protein ligase E3 component n-recognin 7 (putative)): Ubr7<em1(IMPC)Tcp>/Ubr7<em1(IMPC)Tcp>
- Vav2 (vav guanine nucleotide exchange factor 2): Vav2<tm1Tnr>/Vav2<tm1Tnr> PMID:17202406
- Vav3 (vav guanine nucleotide exchange factor 3): Vav3<tm1Xrb>/Vav3<tm1Xrb> PMID:16767097
- Wdfy1 (WD repeat and FYVE domain containing 1): Wdfy1<em1(IMPC)J>/Wdfy1<em1(IMPC)J>
- Wdr27 (WD repeat domain 27): Wdr27<em1(IMPC)Ccpcz>/Wdr27<em1(IMPC)Ccpcz>

Further genes annotated to more specific terms (23):
Acsm5, Asph, Bag5, Camk2n1, Casq2, Des, Fkbp1b, Gja1, Hrc, Kcne3, Kcne5, Lilrb4b, Nos1ap, Ppp1r13l, Rangrf, Rapgef4, Rbm20, Scn5a, Sp4, Tbx5, Tecrl, Tnnt2, Wdr6

Phenotype: increased heart rate
greater than average resting heart beats per minute, usually measured by the number of times the heart ventricles contract per unit of time, usually per minute
Identifier: MP:0002626
Synonyms: tachycardia
Parent terms: is a abnormal heart rate
Child terms with annotated genes: ventricular tachycardia (23); shortened RR interval (17)
